# SW1783-central nervous system

Organism: Homo sapiens
Source: Enrichr library Achilles fitness
Set type: genes whose shRNA knockdown changes the fitness of a cancer cell line more than in other lines
Resource: http://www.broadinstitute.org/achilles

Fitness increased (144):
ABCB7, ABCC3, ACADL, ACTL6A, ACTR2, ADGRE3, AGTRAP, ALDH1B1, AMY2B, AP1S2, AP2M1, ARNT, ARSJ, ATCAY, B3GNT2, BCAS2, BCLAF3, BPNT2, BRD2, CAMK4, CCL25, CCNK, CCR8, CD84, CLSTN2,
CRYBB2, CST3, CTR9, CWC15, CWC22, CX3CL1, CXCR2, CYP3A7, CYP3A7-CYP3A51P, DAG1, DDAH1, DHPS, DLG5, DYNLL1, EFCAB11, EHBP1, EIF2B3, EIF3E, EIF4A3, EP300, EPB41, FCRLA, FOXP2, FRAT1, GNB1L,
GPR143, GRIK3, GTF3C4, GUK1, HCFC2, HIBADH, HIPK1, HNF4G, HNRNPA1, HNRNPA1L2, HNRNPA1P10, HOXA13, HSPA1A, HSPA1B, HYLS1, INSRR, KAT6A, KCMF1, KCNA6, KCTD10, KIF5A, KMT2C, LIMK2, LIPE, LRP6,
MAN2B2, MAP3K21, MED14, MICAL2, MUL1, MXD4, MYO18A, NAAA, NCBP2, NLRP12, NPRL2, NPTN, NUB1, NXF1, OIT3, OLIG3, OR1S1, OR2L13, OR2T1, OXSM, PBX1, PFAS, PIK3CD, PKN1, PMPCB,
POLG2, POLR2C, POLR2K, POU4F3, PPWD1, PQBP1, PRKDC, PSMC2, PTPN7, RAB17, RAD9A, RAP2C, RBM17, RHOB, RIN2, RNF130, RNF138, RNF34, SCAP, SCN11A, SGCE, SLC4A8, SLC5A11, SMARCA4, SMARCA5,
SMC1A, SPEN, SRP19, ST8SIA2, SULT1C2, TACC3, TAF11, TBL3, TFB2M, THPO, TOMM40, TTLL1, UGP2, USP40, WDR90, ZC3H18, ZFR, ZNF208, ZNRF2

Fitness decreased (50):
- ACAA1 (acetyl-CoA acyltransferase 1)
- ACBD3 (acyl-CoA binding domain containing 3)
- ADGRE5 (adhesion G protein-coupled receptor E5)
- ALX3 (ALX homeobox 3)
- ATP5MC3 (ATP synthase membrane subunit c locus 3)
- BST1 (bone marrow stromal cell antigen 1)
- CASP14 (caspase 14)
- CCNB1 (cyclin B1)
- CHRNB2 (cholinergic receptor nicotinic beta 2 subunit)
- CKM (creatine kinase, M-type)
- CNNM4 (cyclin and CBS domain divalent metal cation transport mediator 4)
- COMT (catechol-O-methyltransferase)
- CREG1 (cellular repressor of E1A stimulated genes 1)
- CYP24A1 (cytochrome P450 family 24 subfamily A member 1)
- DTX2 (deltex E3 ubiquitin ligase 2)
- DUS1L (dihydrouridine synthase 1 like)
- E2F3 (E2F transcription factor 3)
- FETUB (fetuin B)
- FN3K (fructosamine 3 kinase)
- FRK (fyn related Src family tyrosine kinase)
- GNA13 (G protein subunit alpha 13)
- H2AC11 (H2A clustered histone 11)
- H2AC12 (H2A clustered histone 12)
- H2AC16 (H2A clustered histone 16)
- IFT20 (intraflagellar transport 20)
- LILRP2 (leukocyte immunoglobulin-like receptor pseudogene 2)
- MMP21 (matrix metallopeptidase 21)
- MPO (myeloperoxidase)
- NONO (non-POU domain containing octamer binding)
- NR5A1 (nuclear receptor subfamily 5 group A member 1)
- ODC1 (ornithine decarboxylase 1)
- PDF (peptide deformylase, mitochondrial)
- PEBP1 (phosphatidylethanolamine binding protein 1)
- PRDX1 (peroxiredoxin 1)
- RAB1B (RAB1B, member RAS oncogene family)
- RAB31 (RAB31, member RAS oncogene family)
- SACS (sacsin molecular chaperone)
- SAG (S-antigen visual arrestin)
- SERPINA4 (serpin family A member 4)
- SLC12A8 (solute carrier family 12 member 8)
- SLC39A1 (solute carrier family 39 member 1)
- SLC6A10P (solute carrier family 6 member 10, pseudogene)
- SOX4 (SRY-box transcription factor 4)
- SRCAP (Snf2 related CREBBP activator protein)
- SYCP2L (synaptonemal complex protein 2 like)
- TIAM1 (TIAM Rac1 associated GEF 1)
- TRIM7 (tripartite motif containing 7)
- TRNT1 (tRNA nucleotidyl transferase 1)
- UTP4 (UTP4 small subunit processome component)
- WIF1 (Wnt inhibitory factor 1)
